Relations of Homo sapiens COQ8B in curated interaction databases, through Pathway Commons

COQ8B interacts with ACSM5 (BioGRID) [PMID 33961781]; AK4 (BioGRID) [PMID 33961781]; AMACR (BioGRID) [PMID 33961781]; APLNR (IntAct/BioGRID) [PMID 28514442, 33961781]; AQP3 (BioGRID) [PMID 33961781]; ATAD3A (IntAct) [PMID 22453275]; ATP5F1C (BioGRID) [PMID 27499296]; ATP5F1E (BioGRID) [PMID 27499296]; ATP5PB (BioGRID) [PMID 27499296]; ATP5PD (BioGRID) [PMID 27499296]; ATP5PO (BioGRID) [PMID 27499296]; BCL2L14 (IntAct/BioGRID) [PMID 30833792]; BRD1 (BioGRID) [PMID 31753913]; C1QBP (BioGRID) [PMID 27499296]; C5AR2 (IntAct/BioGRID) [PMID 28514442, 33961781]; CCNF (BioGRID) [PMID 36114006]; CD27 (IntAct/BioGRID) [PMID 26186194, 28514442, 33961781]; CD70 (IntAct/BioGRID) [PMID 28514442, 33961781]; CDC42 (BioGRID) [PMID 31871319]; CFTR (IntAct) [PMID 26618866]; CHCHD2 (BioGRID) [PMID 27499296]; CLEC16A (BioGRID) [PMID 36538041]; CLPB (IntAct/BioGRID) [PMID 27499296, 32707033]; CLPP (BioGRID) [PMID 32628020]; CMKLR1 (BioGRID) [PMID 33961781].
COQ8B interacts with COQ3 (BioGRID) [PMID 27499296]; COQ5 (BioGRID) [PMID 27499296]; COQ6 (BioGRID) [PMID 27499296]; COQ7 (BioGRID) [PMID 27499296]; COQ8A (BioGRID) [PMID 27499296]; COQ9 (BioGRID) [PMID 27499296]; CUL3 (BioGRID) [PMID 35563538]; DNAH12 (IntAct/BioGRID) [PMID 32707033]; DNAJB6 (IntAct/BioGRID) [PMID 32707033]; DUOXA2 (BioGRID) [PMID 33961781]; EFNA4 (BioGRID) [PMID 33961781]; EGLN3 (BioGRID) [PMID 26972000]; ERAL1 (BioGRID) [PMID 27499296]; EXD2 (BioGRID) [PMID 32877691]; F2RL1 (BioGRID) [PMID 33961781]; FAHD1 (BioGRID) [PMID 33961781]; FFAR1 (BioGRID) [PMID 33961781]; FPR1 (BioGRID) [PMID 33961781]; GCGR (BioGRID) [PMID 33961781]; GOLPH3 (BioGRID) [PMID 27499296]; GPR17 (BioGRID) [PMID 33961781]; GPR182 (BioGRID) [PMID 33961781]; GPR45 (BioGRID) [PMID 33961781]; GPR55 (BioGRID) [PMID 33961781]; HCST (BioGRID) [PMID 33961781].
COQ8B interacts with HNRNPH1 (BioGRID) [PMID 26760575]; HSCB (IntAct/BioGRID) [PMID 28380382]; IGF1R (IntAct/BioGRID) [PMID 35384245]; IMMP2L (IntAct/BioGRID) [PMID 31617661]; KCNK1 (BioGRID) [PMID 33961781]; KLK15 (BioGRID) [PMID 33961781]; KLRG2 (BioGRID) [PMID 33961781]; LONP1 (IntAct/BioGRID) [PMID 32707033]; MAGEA8 (BioGRID) [PMID 33961781]; MCUR1 (BioGRID) [PMID 32877691]; MFSD4A (BioGRID) [PMID 33961781]; MGARP (BioGRID) [PMID 33961781]; MRPS2 (BioGRID) [PMID 33961781]; MRPS7 (BioGRID) [PMID 33961781]; MTG1 (BioGRID) [PMID 32877691]; MTG2 (BioGRID) [PMID 32877691]; MTRF1L (BioGRID) [PMID 32877691]; MYL10 (BioGRID) [PMID 33961781]; NIPSNAP3A (BioGRID) [PMID 33961781]; NPTN (BioGRID) [PMID 33961781]; NRAS (IntAct) [PMID 34591642]; OGT (BioGRID) [PMID 32994395]; P2RX4 (IntAct/BioGRID) [PMID 26186194, 28514442, 33961781]; P2RY10 (BioGRID) [PMID 33961781]; P2RY6 (IntAct/BioGRID) [PMID 30833792].
COQ8B interacts with P2RY8 (BioGRID) [PMID 33961781]; PITRM1 (BioGRID) [PMID 27499296]; PLEKHA4 (BioGRID) [PMID 31091453]; PLPPR2 (BioGRID) [PMID 33961781]; PMPCA (BioGRID) [PMID 27499296]; PMPCB (IntAct/BioGRID) [PMID 27499296, 32707033, 32877691]; POLDIP2 (BioGRID) [PMID 27499296]; PRKCB (IntAct/BioGRID) [PMID 32707033]; PRNP (BioGRID) [PMID 36543142]; PTH1R (BioGRID) [PMID 33961781]; QRSL1 (BioGRID) [PMID 33961781]; RASL10B (BioGRID) [PMID 33961781]; RHOF (BioGRID) [PMID 31871319]; RHOG (BioGRID) [PMID 31871319]; RNF123 (BioGRID) [PMID 29676528]; SHC2 (BioGRID) [PMID 33961781]; SLC15A3 (IntAct/BioGRID) [PMID 30833792]; SLC16A11 (IntAct) [PMID 28666119]; SLC1A1 (BioGRID) [PMID 33961781]; SLC2A1 (BioGRID) [PMID 33961781]; SLC2A12 (IntAct/BioGRID) [PMID 28514442, 33961781]; SRSF1 (IntAct) [PMID 19116412]; SSR1 (IntAct/BioGRID) [PMID 32707033]; STOML2 (BioGRID) [PMID 27499296]; TGFBR2 (BioGRID) [PMID 28443643].
COQ8B interacts with TIMM13 (IntAct/BioGRID) [PMID 32707033]; TIMM44 (BioGRID) [PMID 27499296]; TIMM50 (BioGRID) [PMID 27499296]; TIMM8B (IntAct/BioGRID) [PMID 32707033]; TMEM165 (IntAct/BioGRID) [PMID 32707033]; TNFSF14 (BioGRID) [PMID 33961781]; TRABD (IntAct/BioGRID) [PMID 32707033]; TRIM43 (BioGRID) [PMID 33961781]; UNC93B1 (IntAct/BioGRID) [PMID 30833792]; VIPR1 (BioGRID) [PMID 33961781]; VIPR2 (IntAct/BioGRID) [PMID 28514442, 33961781]; YARS2 (BioGRID) [PMID 33961781]; YME1L1 (IntAct/BioGRID) [PMID 32707033].